microRNA set: C7orf33
Species: Homo sapiens
Database: miEAA, miRTarBase mature

microRNAs (14):
hsa-miR-5000-5p, hsa-miR-335-5p, hsa-miR-7978, hsa-miR-520h, hsa-miR-3942-3p, hsa-miR-520g-3p, hsa-miR-5100, hsa-miR-124-5p, hsa-miR-499b-5p, hsa-miR-3973, hsa-miR-4694-5p, hsa-miR-4494, hsa-miR-10b-3p, hsa-miR-138-5p
